GO term: polysaccharide catabolic process
Species: Dictyostelium discoideum
Database: Gene Ontology annotations
Description: The chemical reactions and pathways resulting in the breakdown of a polysaccharide, a polymer of many (typically more than 10) monosaccharide residues linked glycosidically.
Identifier: GO:0000272
Synonyms: polysaccharide breakdown; polysaccharide catabolism; polysaccharide degradation
Parent terms: is a polysaccharide metabolic process; is a macromolecule catabolic process; is a carbohydrate catabolic process
Child terms with annotated genes: glucan catabolic process (15)
Aspect: biological process
Evidence codes: IEA electronic annotation

Genes annotated directly: involved in, IEA (4):
- DDB_G0270074 (hypothetical protein)
- DDB_G0270190 (cellulose-binding domain-containing protein)
- DDB_G0286025 (galactose-binding domain-containing protein)
- DDB_G0286061 (hypothetical protein)

Further genes annotated to more specific terms (13):
- DDB_G0282057 (hypothetical protein)
- atg10 (autophagy protein 10)
- glpV (glycogen phosphorylase 1)
- atg18 (WD repeat domain phosphoinositide-interacting family protein)
- atg12 (autophagy protein 12)
- atg3 (autophagy protein 3)
- glpD (glycogen phosphorylase 2)
- DDB_G0277757 (hypothetical protein)
- DDB_G0268446 (cellobiohydrolase I)
- wdr45l (WD repeat domain phosphoinositide-interacting protein 3)
- gluA (beta glucosidase)
- agl (glycogen debranching enzyme)
- DDB_G0277419 (hypothetical protein)
